intrinsic asthma
Caenorhabditis elegans, Alliance of Genome Resources disease annotations

A chronic asthma that is triggered by factors not attributable to allergies.

Identifier: DOID:9360
Synonyms: non-atopic asthma
Parent terms: is a chronic asthma
Child terms with annotated genes: environmentally induced asthma (1); exercise-induced bronchoconstriction (2); aspirin-induced respiratory disease (4)
Evidence codes: IEA electronic annotation

Associated genes (3):
- cht-1 (putative endochitinase): marker via orthology, IEA based on CHIT1 (Hsa)
- rme-4 (UDENN domain-containing protein): implicated via orthology, IEA based on DENND1B (Hsa)
- cdh-8 (Cadherin domain-containing protein): implicated via orthology, IEA based on PCDH1 (Hsa)

Further genes annotated to more specific terms (7):
- tkr-1 (putative G-protein coupled receptor tkr-1)
- hsp-1 (Heat shock protein hsp-1)
- tkr-2 (G-protein coupled receptors family 1 profile domain-containing protein)
- haf-8 (HAlF transporter (PGP related))
- tbx-33 (Putative T-box protein 33)
- hmp-1 (Alpha-catenin-like protein hmp-1;Vinculin)
- haf-7 (HAlF transporter (PGP related))
